# MP_ABNORMAL_HIPPOCAMPUS_LAYER_MORPHOLOGY

Organism: Mus musculus
Source: MSigDB 2026.2.Mm, Mammalian Phenotype Ontology

any structural anomaly of the layers of the laminar structure of the hippocampus

Members (93):
- Psap (prosaposin)
- Lrp8 (low density lipoprotein receptor-related protein 8, apolipoprotein e receptor)
- Klk8 (kallikrein related-peptidase 8)
- Abi2 (abl interactor 2)
- Gmppa (GDP-mannose pyrophosphorylase A)
- Nr4a3 (nuclear receptor subfamily 4, group A, member 3)
- Camk2a (calcium/calmodulin-dependent protein kinase II alpha)
- Ap5z1 (adaptor-related protein complex 5, zeta 1 subunit)
- Pou1f1 (POU domain, class 1, transcription factor 1)
- Rnf19a (ring finger protein 19A)
- Adgrb1 (adhesion G protein-coupled receptor B1)
- Usp14 (ubiquitin specific peptidase 14)
- Syngap1 (synaptic Ras GTPase activating protein 1 homolog (rat))
- Clcn3 (chloride channel, voltage-sensitive 3)
- Pura (purine rich element binding protein A)
- Kif2a (kinesin family member 2A)
- Stam (signal transducing adaptor molecule (SH3 domain and ITAM motif) 1)
- Gli3 (GLI-Kruppel family member GLI3)
- Cpeb3 (cytoplasmic polyadenylation element binding protein 3)
- Pafah1b1 (platelet-activating factor acetylhydrolase, isoform 1b, subunit 1)
- Kif3b (kinesin family member 3B)
- Mapt (microtubule-associated protein tau)
- Lmnb2 (lamin B2)
- Klf7 (Kruppel-like transcription factor 7 (ubiquitous))
- Pten (phosphatase and tensin homolog)
- Cln3 (CLN3 lysosomal/endosomal transmembrane protein, battenin)
- Csf1 (colony stimulating factor 1 (macrophage))
- Shank1 (SH3 and multiple ankyrin repeat domains 1)
- Lmx1a (LIM homeobox transcription factor 1 alpha)
- Reln (reelin)
- Ythdf1 (YTH N6-methyladenosine RNA binding protein 1)
- Pik3r4 (phosphoinositide-3-kinase regulatory subunit 4)
- Kalrn (kalirin, RhoGEF kinase)
- Mvp (major vault protein)
- Kcnj6 (potassium inwardly-rectifying channel, subfamily J, member 6)
- Hdac2 (histone deacetylase 2)
- Dlg4 (discs large MAGUK scaffold protein 4)
- Syn1 (synapsin I)
- Arid1b (AT-rich interaction domain 1B)
- Dcx (doublecortin)
- Scn1a (sodium channel, voltage-gated, type I, alpha)
- Islr2 (immunoglobulin superfamily containing leucine-rich repeat 2)
- Crmp1 (collapsin response mediator protein 1)
- Susd4 (sushi domain containing 4)
- Fyn (Fyn proto-oncogene, Src family tyrosine kinase)
- Atp1a3 (ATPase, Na+/K+ transporting, alpha 3 polypeptide)
- Zfp521 (zinc finger protein 521)
- Eif4ebp2 (eukaryotic translation initiation factor 4E binding protein 2)
- Ywhae (tyrosine 3-monooxygenase/tryptophan 5-monooxygenase activation protein, epsilon polypeptide)
- Dpysl4 (dihydropyrimidinase-like 4)
- Tuba1a (tubulin, alpha 1A)
- C1qa (complement component 1, q subcomponent, alpha polypeptide)
- Epg5 (ectopic P-granules 5 autophagy tethering factor)
- Rbfox3 (RNA binding protein, fox-1 homolog (C. elegans) 3)
- Lyst (lysosomal trafficking regulator)
- Fus (fused in sarcoma)
- Cdh2 (cadherin 2)
- Spg11 (SPG11, spatacsin vesicle trafficking associated)
- Fmr1 (fragile X messenger ribonucleoprotein 1)
- Zbtb18 (zinc finger and BTB domain containing 18)
- Hivep2 (human immunodeficiency virus type I enhancer binding protein 2)
- Tmem108 (transmembrane protein 108)
- Caln1 (calneuron 1)
- Cdk5r1 (cyclin dependent kinase 5, regulatory subunit 1)
- Ndel1 (nudE neurodevelopment protein 1 like 1)
- Ppp1r9b (protein phosphatase 1, regulatory subunit 9B)
- Nedd9 (neural precursor cell expressed, developmentally down-regulated gene 9)
- Ireb2 (iron responsive element binding protein 2)
- Mir124a-1 (microRNA 124a-1)
- Bex3 (brain expressed X-linked 3)
- Slc1a2 (solute carrier family 1 (glial high affinity glutamate transporter), member 2)
- Ctnna2 (catenin alpha 2)
- Cdk5 (cyclin dependent kinase 5)
- Cacng8 (calcium channel, voltage-dependent, gamma subunit 8)
- Kctd13 (potassium channel tetramerisation domain containing 13)
- Eml1 (echinoderm microtubule associated protein like 1)
- Cd81 (CD81 antigen)
- Neurod1 (neurogenic differentiation 1)
- Tnr (tenascin R)
- Ncam1 (neural cell adhesion molecule 1)
- Clcn7 (chloride channel, voltage-sensitive 7)
- Clstn3 (calsyntenin 3)
- Apc2 (APC regulator of WNT signaling pathway 2)
- Kmt2d (lysine (K)-specific methyltransferase 2D)
- Efna3 (ephrin A3)
- Agt (angiotensinogen)
- Ehmt1 (euchromatic histone methyltransferase 1)
- Rogdi (rogdi homolog)
- Ywhaz (tyrosine 3-monooxygenase/tryptophan 5-monooxygenase activation protein, zeta polypeptide)
- Trib2 (tribbles pseudokinase 2)
- Dab1 (disabled 1)
- Bicd2 (BICD cargo adaptor 2)
- Mir124a-1hg (Mir124-1 host gene (non-protein coding))

Exact source: MP:0000813
